Propene
Homo sapiens, DSigDB

Evidence: text mining of abstracts

Genes named with it (25):
- SLC25A16 (solute carrier family 25 member 16): PMID 23932627, 20024185, 22805915, 21945747, 22235166, 20535754
- TNF (tumor necrosis factor): PMID 23708751, 20176058, 20176058, 23337793, 22571739, 23485466
- ALB (albumin): PMID 21501101, 23657582, 20534272, 20820489, 24615379, 19874920
- CD68 (CD68 molecule): PMID 21989559, 23628657, 25043571, 24856104, 24838620, 21196740
- ATR (ATR checkpoint kinase): PMID 20719441, 23708686, 22227179, 24316583, 24398082
- ARSA (arylsulfatase A): PMID 23371273, 20601250, 20437353, 22790510, 21247250
- CYCS (cytochrome c, somatic): PMID 23734437, 22736228, 22653465, 23109248, 23223274, 22012690
- TBX1 (T-box transcription factor 1): PMID 24045194, 24841134, 21797219, 21049127, 21480419, 21133110
- BBS9 (Bardet-Biedl syndrome 9): PMID 22532354, 20602981, 20187025, 20103616, 24421562
- TRAPPC9 (trafficking protein particle complex subunit 9): PMID 23200363, 24849831, 23386000, 23136858, 23590116, 23505419
- PLXNA3 (plexin A3): PMID 21608492, 24562291, 19055559, 24142055, 22930216, 23442504
- CFB (complement factor B): PMID 23438780, 24964159, 23715076, 24082266, 23837333, 24591028
- CXCR1 (C-X-C motif chemokine receptor 1): PMID 20049692, 21792435, 21595224, 24933477, 21253636, 24325333
- ATP8A2 (ATPase phospholipid transporting 8A2): PMID 21516413, 21924452, 22227179, 22143025, 23928489, 23834519
- DSC2 (desmocollin 2): PMID 23612870, 20605445, 20942446, 20179845, 23618289, 24224932
- GTF2A1L (general transcription factor IIA subunit 1 like): PMID 20583773, 21781019, 21784430, 24079967, 24316583, 23928489
- MAOB (monoamine oxidase B): PMID 20839872, 24077612, 20359183, 23471354, 20390190
- USO1 (USO1 vesicle transport factor): PMID 23755689, 20179845, 21797219, 23707846, 23094802, 23556475
- HBB (hemoglobin subunit beta): PMID 22430642, 23691780, 23389683, 23489176, 23656560, 20922393
- F9 (coagulation factor IX): PMID 23625426, 22975945, 20454989, 22610138, 24714834
- IL6 (interleukin 6): PMID 22996952, 21867388, 21867388, 23485466, 25020584
- MMP2 (matrix metallopeptidase 2): PMID 23077110, 21864729, 19890675, 19890675, 23830364, 24929536
- CYREN (cell cycle regulator of NHEJ): PMID 24448724, 20382489, 24269174, 21509587, 21126129, 24582259
- FGF13 (fibroblast growth factor 13): PMID 20879824, 23446582, 23981356, 23114565, 23114565, 21378579
- LYZ (lysozyme): PMID 24988022, 23657582, 24745847, 20121056, 23675700, 22653465
